developmental and epileptic encephalopathy
Drosophila melanogaster, Alliance of Genome Resources disease annotations

An electroclinical syndrome characterized by epileptiform activity and at least one other pathology that together contribute to cognitive and behavioral impairments including developmental delay or regression with onset anywhere from birth to adulthood.

Identifier: DOID:0112202
Parent terms: is a electroclinical syndrome
Child terms with annotated genes: developmental and epileptic encephalopathy 111 (1); developmental and epileptic encephalopathy 112 (1); developmental and epileptic encephalopathy 113 (1); developmental and epileptic encephalopathy 114 (1); developmental and epileptic encephalopathy 115 (1); developmental and epileptic encephalopathy 120 (1); developmental and epileptic encephalopathy 118 (1); congenital disorder of glycosylation type IIm (1); developmental and epileptic encephalopathy 64 (1); developmental and epileptic encephalopathy 31B (1); developmental and epileptic encephalopathy 96 (2); developmental and epileptic encephalopathy 109 (1); developmental and epileptic encephalopathy 6B (1); developmental and epileptic encephalopathy 85 (1); developmental and epileptic encephalopathy 90 (1); developmental and epileptic encephalopathy 95 (1); developmental and epileptic encephalopathy 97 (2); developmental and epileptic encephalopathy 98 (1); developmental and epileptic encephalopathy 99 (1); developmental and epileptic encephalopathy 100 (2); developmental and epileptic encephalopathy 101 (1); developmental and epileptic encephalopathy 103 (2); developmental and epileptic encephalopathy 104 (5); developmental and epileptic encephalopathy 105 (1); developmental and epileptic encephalopathy 106 (1); developmental and epileptic encephalopathy 107 (1); developmental and epileptic encephalopathy 108 (1); developmental and epileptic encephalopathy 110 (2); developmental and epileptic encephalopathy 116 (2); multiple congenital anomalies-hypotonia-seizures syndrome 2 (1); developmental and epileptic encephalopathy 8 (1); developmental and epileptic encephalopathy 56 (1); developmental and epileptic encephalopathy 55 (1); developmental and epileptic encephalopathy 57 (1); developmental and epileptic encephalopathy 59 (1); developmental and epileptic encephalopathy 39 (1); developmental and epileptic encephalopathy 23 (1); developmental and epileptic encephalopathy 32 (1); developmental and epileptic encephalopathy 38 (1); developmental and epileptic encephalopathy 54 (1); developmental and epileptic encephalopathy 50 (1); developmental and epileptic encephalopathy 62 (1); developmental and epileptic encephalopathy 11 (1); Dravet syndrome (2); developmental and epileptic encephalopathy 44 (1); developmental and epileptic encephalopathy 47 (1); developmental and epileptic encephalopathy 63 (1); developmental and epileptic encephalopathy 40 (1); developmental and epileptic encephalopathy 45 (1); developmental and epileptic encephalopathy 24 (1); developmental and epileptic encephalopathy 65 (1); developmental and epileptic encephalopathy 19 (2); developmental and epileptic encephalopathy 60 (1); developmental and epileptic encephalopathy 51 (3); developmental and epileptic encephalopathy 61 (1); developmental and epileptic encephalopathy 4 (1); developmental and epileptic encephalopathy 31A (1); developmental and epileptic encephalopathy 5 (1); developmental and epileptic encephalopathy 14 (1); developmental and epileptic encephalopathy 3 (2)
Evidence codes: IEA electronic annotation

Associated genes (13):
- Drp1 (Dynamin related protein 1): implicated via orthology, IEA based on VPS1 (Sce)
- Galphao (G protein alpha subunit o): implicated via orthology, IEA based on goa-1 (Cel)
- KCNQ (KCNQ potassium channel): implicated via orthology, IEA based on kqt-1 (Cel)
- para (paralytic): implicated via orthology, IEA based on scn1lab (Dre)
- PheRS-m (Phenylalanyl-tRNA synthetase, mitochondrial): implicated, CEC (P{TRiP.HMC05742}unspecified) PMID:34878141; CEC (PheRS-m<KO>) PMID:34878141
- PIG-K (Phosphatidylinositol glycan anchor biosynthesis class K): implicated via orthology, IEA based on Pigk (Mmu)
- Rop (Ras opposite): implicated via orthology, IEA based on STXBP1 (Hsa), unc-18 (Cel)
- sgll (sugarlethal): implicated via orthology, IEA based on pnpo (Dre)
- Shab (Shaker cognate b): implicated via orthology, IEA based on kcnb1 (Dre)
- Shaw (Shaker cognate w): implicated via orthology, IEA based on Kcnc1 (Mmu)
- Shawl (Shaw-like): implicated via orthology, IEA based on Kcnc1 (Mmu)
- Stlk (Ste20-like kinase): implicated via orthology, IEA based on strada (Dre)
- Tmem63 (Transmembrane protein 63): implicated via orthology, IEA based on TMEM63B (Hsa)

Further genes annotated to more specific terms (112):
- 14-3-3zeta (14-3-3zeta)
- al (aristaless)
- AlaRS (Alanyl-tRNA synthetase)
- Alg13 (Alg13 UDP-N-acetylglucosaminyltransferase subunit)
- alpha-Spec (alpha Spectrin)
- alphaSnap (alpha Soluble NSF attachment protein)
- aralar1 (aralar1)
- Arv1 (ACAT-related protein required for viability 1)
- Atpalpha (Na pump alpha subunit)
- Bap55 (Brahma associated protein 55kD)
- bnl (branchless)
- bru1 (bruno 1)
- bru2 (bruno 2)
- Ca-Ma2d (Ca[2+] channel Muscle-specific alpha2/delta subunit)
- cac (cacophony)
- CanA-14F (Calcineurin A at 14F)
- Cdk8 (Cyclin-dependent kinase 8)
- CG10748 (uncharacterized protein)
- CG10749 (uncharacterized protein)
- CG30122 (uncharacterized protein)
- CG31495 (uncharacterized protein)
- CG3168 (uncharacterized protein)
- CG32264 (uncharacterized protein)
- CG33934 (uncharacterized protein)
- CG8097 (uncharacterized protein)
- CG8841 (uncharacterized protein)
- CG8891 (uncharacterized protein)
- CG8916 (uncharacterized protein)
- CG9132 (uncharacterized protein)
- Chd1 (Chromodomain-helicase-DNA-binding protein 1)
- CNPYb (Canopy b)
- comt (comatose)
- cpx (complexin)
- ct (cut)
- Cyfip (Cytoplasmic FMR1 interacting protein)
- dmpd (dampened)
- dop (drop out)
- Eaat2 (Excitatory amino acid transporter 2)
- eag (ether a go-go)
- eEF1alpha1 (eukaryotic translation elongation factor 1 alpha 1)
- eEF1alpha2 (eukaryotic translation elongation factor 1 alpha 2)
- fzr (fizzy-related)
- GABA-B-R2 (metabotropic GABA-B receptor subtype 2)
- Gad1 (Glutamic acid decarboxylase 1)
- GC1 (Glutamate Carrier 1)
- GC2 (Glutamate Carrier 2)
- GLS (Glutaminase)
- Got2 (Glutamate oxaloacetate transaminase 2)
- Grd (Glycine receptor)
- Gs1 (Glutamine synthetase 1)
- Gs2 (Glutamine synthetase 2)
- gzl (godzilla E3 ubiquitin protein ligase)
- hbn (homeobrain)
- Ih (I[[h]] channel)
- Iml1 (Increased minichromosome loss 1)
- Indy (I'm not dead yet)
- Indy-2 (I'm not dead yet 2)
- IRSp53 (Insulin receptor substrate 53 kDa)
- kcc (kazachoc)
- KrT95D (Krueppel target at 95D)
- Lcch3 (Ligand-gated chloride channel homolog 3)
- lsn (larsen)
- Mdh1 (Malate dehydrogenase 1)
- Mdh2 (Malate dehydrogenase 2)
- milt (milton)
- mmd (mind-meld)
- Nmdar1 (NMDA receptor 1)
- Nmdar2 (NMDA receptor 2)
- otu (ovarian tumor)
- pall (pallbearer)
- PIG-A (Phosphatidylinositol glycan anchor biosynthesis class A)
- PIG-B (Phosphatidylinositol glycan anchor biosynthesis class B)
- PIG-P (Phosphatidylinositol glycan anchor biosynthesis class P)
- PIG-Q (Phosphatidylinositol glycan anchor biosynthesis class Q)
- PIG-S (Phosphatidylinositol glycan anchor biosynthesis class S)
- Plc21C (Phospholipase C at 21C)
- PNKP (Polynucleotide kinase 3'-phosphatase)
- pns (pinstripe)
- Pp2B-14D (Protein phosphatase 2B at 14D)
- ProRS-m (Prolyl-tRNA synthetase, mitochondrial)
- r (rudimentary)
- rb (ruby)
- Rbcn-3A (Rabconnectin-3A)
- RhoBTB (Rho-related BTB domain containing)
- RhoGEF3 (Rho guanine nucleotide exchange factor 3)
- sgl (sugarless)
- Sh (Shaker)
- shi (shibire)
- Sik2 (Salt-inducible kinase 2)
- sky (skywalker)
- SLO2 (slowpoke 2)
- SMC1 (Structural maintenance of chromosomes 1)
- Snap24 (Synaptosomal-associated protein 24kDa)
- Snap25 (Synaptosomal-associated protein 25kDa)
- stol (stolid)
- Synj (Synaptojanin)
- Uba5 (Ubiquitin-like activating enzyme 5)
- Ufsp2 (UFM1 specific peptidase 2)
- Ugalt (UDP-galactose transporter)
- UGP (UDP-glucose pyrophosphorylase)
- VGAT (Vesicular GABA Transporter)
- Vha100-1 (Vacuolar H[+] ATPase 100kD subunit 1)
- Vha100-2 (Vacuolar H[+] ATPase 100kD subunit 2)
- Vha100-3 (Vacuolar H[+] ATPase 100kD subunit 3)
- Vha100-4 (Vacuolar H[+] ATPase 100kD subunit 4)
- Vha100-5 (Vacuolar H[+] ATPase 100kD subunit 5)
- Vha68-1 (Vacuolar H[+] ATPase 68kD subunit 1)
- Vha68-2 (Vacuolar H[+] ATPase 68 kDa subunit 2)
- Vha68-3 (Vacuolar H[+] ATPase 68kD subunit 3)
- waw (waclaw)
- Wwox (WW domain containing oxidoreductase)
- Zir (Zizimin-related)
